Kinase: FLT4 (fms related receptor tyrosine kinase 4)
Species: Homo sapiens
Database: KEA3, STRING library
Content: functional partners from STRING

Associated proteins (944):
GPT, ITGB1, TMEM184B, DRD2, TIMP1, ID4, CLEC4A, PLAUR, ITGA9, CCN2, ITPKB, ASB11, STAT6, FLT1, HOXB4, EPHB2, ITGA4, IGF2R, ERBB2, PROM1, MAMLD1, IL10, KLF4, ERBB3, IL3,
PINK1, SELE, MMP15, INSRR, DICER1, SEMA4A, INSR, ACVRL1, FGF13, FGF19, FGF1, SEMA4G, EPHA7, DOK3, BAZ2A, FGFR2, DOCK7, MMP11, IFNG, PLXNB2, AXL, GOLGA7, IGFBP7, EGLN1, GRAP2,
SNCA, SHC1, HPGD, FHAD1, APP, HAND2, EPHB1, CCL8, A1BG-AS1, SEMA4D, FGF23, PTPRQ, CRK, SEMA3B, ADAMTS2, PTPN1, GRIN2B, TCF3, CSNK1E, FOXP3, NRAS, TFAM, KLF2, NGF, RUNX1,
SELL, AKT3, ARAF, PODXL, SMAD4, PTPN11, LCT, COL18A1, PLCH2, MAPK9, ITGA1, SOD1, MSLN, DRD5, VSTM4, CRYAA, HCLS1, CLOCK, PRKN, ANXA5, CXCR4, CSNK1D, MAP1LC3C, MAML3, NTN5,
CDC42BPA, GTF2I, CCL5, GABARAPL1, ID1, RIN2, NCK2, PDGFRB, GABRA1, ARF3, ANGPT2, PPID, MTOR, GRAP, PIK3CD, IGFBPL1, FOXF1, PARD3B, AREG, MAPK3, FGF10, UBB, GATA2, MAML2, TACR1,
NSD1, PTGFRN, CNTN1, HGF, MMP3, MSC, PARD3, DOK4, VEGFB, RELN, REG4, IL6, PIK3R1, TMEM204, CSPG4, CD80, DAB2, DDX53, INPPL1, SHH, PTK2B, GNRHR, SEMA6A, PTS, SEMA3E,
CDH17, CXCL5, ROBO4, NR2F2, MMP20, BMP2, SEMA7A, YES1, EFNB3, LRRC32, RRAS2, ITGA2B, MET, RASA1, TNS1, COL1A2, IGF2, AURKAIP1, FLT3, STAT1, RBP1, COL4A1, FGF12, PTPN6, PIK3CA,
FOS, MAP3K21, SEMA4F, CHEK1, RASGEF1C, PDHX, THY1, MSTN, DOK2, CSF2, SIGLEC1, EDN1, EIF4EBP1, SNAI2, SPRY4, FOXB1, PF4, LRP1, GATAD1, SMAD6, RAG1, ROCK1, TP53, EPCAM, BOC,
FNDC1, TYRO3, LRRTM1, CCR7, LYVE1, EFNA2, RAC3, KL, MPL, THBS1, FURIN, ANGPTL1, PTGER1, GAB1, ABCB1, LRRN2, CLDN5, STAB1, WNK1, FMN1, ITGB3, EYS, SOX2, CD93, TSC2,
NTRK2, KIT, STAT3, MEOX2, TIMP3, F8, ADAMTS3, FGF20, POLB, TBX18, FOXC2, CHIC2, SYK, OPTC, SERPINE1, SMUG1, STAB2, IKBKE, PLCD3, ARF5, CXCL8, LRRK2, ZFAND4, CASP3, KITLG,
VEGFA, CCND1, SEMA6D, COL4A3, ARHGAP35, MMP2, ARF4, RHOC, MMP7, EPHA3, JAK2, CBLB, FGF18, VWF, PLCD4, PLCL2, TBC1D9B, IRS1, RAC2, BAZ2B, ANG, PVR, ZBTB7A, PLAU, USH2A,
FGF7, NTF4, ROR2, SPP1, NTN1, SKA1, CDH1, VTN, EFNB2, SOX17, FOXN3, PLCB1, HRAS, MAP2K7, PLXNA1, TFPI2, ITGAX, PTPRF, PLCL1, RPL23A, TNFRSF13C, CSF1, MAP3K9, THBS2, AKT1,
ALK, MESP2, KIF11, CD200, CD2AP, FRS3, CDKN1B, NFATC1, TBX20, TGFB2, MMP8, ERBB4, ETS1, IHH, CDH5, FLRT3, UBQLNL, HMCN2, PDGFRA, LOX, SHC3, EGR1, PTF1A, S1PR1, DOCK6,
ANGPTL2, GRAPL, VHL, PBRM1, ASB9, CXCL1, ESM1, PLCH1, CD86, TBX1, VWA1, ABCG2, TEK, RAG2, SEMA6B, EFNB1, NRG2, LRP2, HTRA1, NFAT5, VEGFC, PLCZ1, PTPRG, IKBKG, ESR1,
APLN, EDA, SLIT3, ELMO1, MAP1LC3B2, CDH2, CTTN, MAML1, WT1, CTLA4, FGF21, NTNG1, DCX, FLI1, CSK, TJP1, RHOA, MAP2K4, LRP4, IL13, HSP90AA1, LRRK1, CREB1, KLB, RAD23B,
PSEN2, LMTK3, ARFGAP2, BPIFB4, OCLN, CBLC, CNTF, CRKL, CXCL10, CCNE1, MRPL49, ELN, FGF17, ELMO3, EIF2AK3, AFF4, PDGFD, ACE, ELMO2, CYP3A4, GLI1, DOCK1, ANGPT4, SELP, FGF6,
TLR3, SOS1, DLL3, CSMD2, MAP2K1, LRP6, IGSF8, APLNR, RUNX2, GIPC1, BCL2L1, VAV1, FMNL3, EPO, SHB, UNC5B, JAG1, UBQLN4, NEDD8-MDP1, NOTCH3, RORA, FGF16, MAPK10, CD163, EFNA1,
CXCR3, FBXW7, MAPK14, DRD1, DDAH2, CDC42, ANGPTL4, PLXND1, HBEGF, PLCG1, ID3, FGF3, ROCK2, ATM, VPS51, CCBE1, PARK7, FER, CASP8, KRT14, PTPRB, JAK3, EXO5, COL4A2, HAPLN2,
TGFBR1, LFNG, THSD7A, EML4, NTRK3, EFNA4, FOXRED1, TBC1D8, MMS19, CXCL9, RAC1, EP300, RET, BCL2L11, HIF3A, HSPG2, MADCAM1, FGF2, NR2F1, PLXNA2, ABCB6, ROR1, CXCR1, PTGFR, SMAD2,
STAT5B, TAL1, BMPR1A, VCAM1, ACTA1, CYP19A1, EREG, EGFLAM, SPRED1, CLEC14A, BMPR1B, HIF1A, NOTCH4, VLDLR, BCAN, TNFRSF1A, KRAS, SPRY3, MAPK11, WNT2, HSP90AB1, DROSHA, SHC2, PTGS2, NCK1,
ARL17A, LRP5, LDLR, PLXNA4, STAT5A, SLC5A5, SPI1, LNX1, MMP9, HNF4A, IL17A, PTCH1, BSG, PLG, BANK1, THPO, FRS2, ALB, PTPN14, BRCA1, LRRIQ3, PIDD1, FGF22, DAB1, PTPN3,
CSMD3, PDPN, MYC, ITPKC, DRD3, EFNA5, PTGER3, MKI67, TMEM184A, SEMA3G, PGR, PLCB3, MXRA8, KLHL29, OASL, NRP2, WNT1, ITGA5, PROK2, ABL2, PROX1, TIE1, DCN, SLC16A4, PLCD1,
EPHA6, ELAVL4, TLR2, FRK, GJA5, MUSK, AXIN1, NOS3, DHH, SYNGAP1, MMP1, ROBO3, PTPRT, PRRT2, EPHB6, IGSF3, JAG2, RB1, TACR3, C1GALT1, PLXNA3, PLXNB1, WDFY2, HEY1, PDGFA,
IGF1, SPRY2, TGFB1, CD34, KDR, SERPINA4, WNT7B, RAF1, ERG, MEF2C, FMNL2, GUCA1A, PDGFRL, ATR, SLIT2, ISG15, ADGRA2, FAU, DDR2, PLXNB3, DTX1, EPYC, FRZB, IGF1R, SEMA3A,
LGALS8, TAOK1, CSF3, SRC, NKD1, UBQLN2, CYP3A5, IL12A, MANF, FYN, PI3, CALCRL, FGF4, UBL7, GABARAPL2, VCAN, GJA4, VAV3, ABCC6, FGFR3, PTK2, EPHA1, IGDCC3, TACR2, PIK3R2,
ITGAV, FGF8, RBPJL, MAPK1, CNOT1, TFPI, NDUFA1, USHBP1, UBD, PIK3CG, EPN1, ITGAM, TLR9, EPHA10, MCAM, PDGFC, SLC2A1, NTNG2, TNF, FLT3LG, MAP1LC3B, NES, KRIT1, FGF9, TNFRSF19,
DKK1, PCNP, WNT5A, MAPK8, ARHGAP18, ESRRA, CLTC, CD44, LRIT3, ZPR1, MCL1, TBXT, SMAD3, CD101, MYB, PLVAP, IL7, CCL21, EMCN, TYR, PAN3, UBL4A, PDGFB, MAP2K2, UBC,
ECT2L, DAB2IP, BRD2, ENTHD1, BDNF, GDF2, SHC4, VEGFD, PIK3R3, GSX2, CLEC1B, TTN, TLR4, BPIFB6, TFB2M, CXCR2, GATA1, ETS2, EGFR, BCAR1, TIMP2, ARL17B, CD68, CA9, LRP8,
ITGA2, PSMA7, CYP8B1, PLCB2, NOTCH2, NEDD8, BEND3, PXN, FGFR1, ASB5, MAP1LC3A, SERPINF1, CDKN1A, CLEC11A, IL2, DUSP6, SEMA4B, RUFY1, TBK1, GRB2, SVEP1, AR, SOX7, NEURL1B, EDNRA,
ANTXR1, MAP3K10, NOA1, GJA1, HES5, LRP1B, PTPRJ, PSEN1, BTK, ESAM, CCR2, MMP14, EXOSC10, SEMA6C, PGF, JUN, UBQLN1, EPHA4, SDC1, PTPN4, PTPN21, ACVR1, SEMA3C, MAG, MDM2,
UBQLN3, MRC1, LMO2, GABARAP, EPN3, IGFBP2, NTRK1, PLCB4, AXIN2, CADM4, AGGF1, EPN2, FGF14, ROBO1, EGF, TYMP, IL4, NOTCH1, POU5F1, CDKN2A, PTPRC, SEMA5B, TG, CAV1, DCBLD2,
ANOS1, EZR, CDX2, PTPN13, EPAS1, FN1, ENG, LY86, SOX18, PLCG2, POFUT1, ADGRE1, INCENP, SEMA3D, SPRED2, TNFRSF1B, DOCK5, BMP4, PLCE1, REM1, RCAN1, RNF130, CLEC4E, NF1, CLEC4M,
ICAM2, CSF1R, EDNRB, CXCL13, RAD23A, BRAF, GDNF, AFP, EPHA2, COL1A1, MFSD2A, MST1R, ARF1, FOXO3, VAV2, DOK5, ROBO2, PPARGC1A, RAMP2, HMOX2, TGFA, LEF1, PIK3CB, LCTL, CLEC6A,
ADM, CXCL12, DUSP5, SH2D2A, CDX1, NME5, NFATC2, NTN3, ELAVL1, UBL4B, FCGR1BP, SEMA3F, CXCL16, CNTLN, HNRNPL, VWA7, SP7, NR3C1, UBBP4, CD209, MAP3K11, DRD4, ETV2, RYK, FGF5,
ABL1, LAPTM4A, CALU, MYL7, SPRY1, LCP2, HEY2, GJC2, ACVR1C, ISL1, EPHB3, JAK1, NRP1, ID2, SEMA5A, NME1, DDX41, NTF3, DOK1, PLXNC1, LGALS3, CD69, LRP5L, CD22, SCN1A,
FAT4, DOCK4, MAF, CD274, SPARC, CNOT6, NRARP, ADAMTS6, SLC16A8, SCN10A, INS, DLL4, DOCK3, CDX4, CBL, EFNA3, VASH1, EGFL7, DLL1, AKT2, SNAI1, MDK, PAIP2, LRIT1, HMCN1,
TRAF7, ACTB, ACVR1B, ICAM1, STX7, DOK6, IL1B, NTAN1, PIK3AP1, SFTPD, SEMA4C, PDX1, RPS27A, CCL19, CADM3, MMP27, ANGPT1, RBPJ, SETD2, FOXC1, CENPE, CASR, CLTCL1, KLF17, AGRN,
EPHB4, NKX2-5, TCF21, FGFR4, CCL2, FGF11, EIF4E, SLC16A3, DOCK2, ADAM17, PECAM1, ROS1, GAPDH, MYOM2, CHRM3, CFP, PTEN, CTNNB1, PTK7
